# DNA-binding transcription activator activity

Organism: Mus musculus
Source: Gene Ontology annotations
Aspect: molecular function
Further genes annotated only to more specific terms: 478
Evidence codes: IBA biological aspect of ancestor; IDA direct assay; IEA electronic annotation; IMP mutant phenotype; ISO sequence orthology; ISS sequence or structural similarity

A DNA-binding transcription factor activity that activates or increases transcription of specific gene sets.

Genes annotated directly (11):
- Tbx6 (T-box 6): enables, ISS; IEA; ISO
- Myod1 (myogenic differentiation 1): enables, IDA PMID:15706034
- Hsf5 (heat shock transcription factor family member 5): enables, IMP PMID:38684656
- Sox10 (SRY (sex determining region Y)-box 10): enables, ISS; ISO; IEA
- Myog (myogenin): enables, IDA PMID:15706034
- Nr4a3 (nuclear receptor subfamily 4, group A, member 3): enables, IDA (has input Pdk4; has input Lpin1) PMID:18325999
- Macc1 (metastasis associated in colon cancer 1): enables, IBA; IEA
- E2f1 (E2F transcription factor 1): enables, IDA (part of response to lipopolysaccharide; has input Bin1) PMID:35263589; ISS; IEA; ISO
- Men1 (multiple endocrine neoplasia 1): enables, IDA PMID:14992727
- Foxc2 (forkhead box C2): enables, IDA PMID:9169153; IEA; ISO; ISS PMID:9169153
- Crx (cone-rod homeobox): enables, ISS (occurs in retina)

Genes annotated directly: enables, ISO (7):
- Bnc1 (basonuclin zinc finger protein 1)
- E2f3 (E2F transcription factor 3)
- E2f4 (E2F transcription factor 4)
- Hdac4 (histone deacetylase 4)
- Hdac5 (histone deacetylase 5)
- Nme2 (NME/NM23 nucleoside diphosphate kinase 2)
- Zfp341 (zinc finger protein 341)

Genes annotated directly: enables, IEA; ISO (11):
Runx2, Irf3, Hif1a, E2f5, Grhl2, Gata4, Mlxipl, Nr5a1, Spi1, Ppara, Nkx2-5

Identifier: GO:0001216
Parent terms: is a DNA-binding transcription factor activity
Child terms with annotated genes: DNA-binding transcription activator activity, RNA polymerase II-specific (496)
